Organism: Homo sapiens
Source: ChEA3 tissue library, pancreas
Content: genes co-expressed with the factor in samples of this tissue

Co-expressed genes (300):
TCF19, CDC45, TK1, CDC6, FOXM1, BORA, NRM, TROAP, E2F8, CCNF, PHF19, MTHFD1, NCAPD2, MYBL2, SLCO1B3, C19orf48P, KIF20A, DONSON, TEAD4, RP11-989E6.13, ESPL1, RAD51, CDT1, CDCA4, DSN1,
NMU, LIG1, MCM10, GTSE1, UBE2C, EME1, TMEM171, NCAPH, E2F1, ZBTB12, EN2, SIX4, SHCBP1, BDNF, SLCO1B7, KIF18A, ACOT7, ADRB2, AURKA, AHCY, PKMYT1, KIF18B, TPD52L2, TAP2, DIAPH3,
RUVBL2, E2F7, CDCA3, DKK1, CDCA2, UHRF1, ACTBP1, C13orf42, HROB, PLBD1, MAPK12, RP11-1166P10.1, INCENP, BCAR3, FANCG, PRRC2A, SIGMAR1, EZH2, FEN1, TCFL5, EXO1, DTL, NUP85, TRAIP, RP11-281P11.1,
BTN2A3P, DDX12P, GTF2H4, DCBLD2, PRR11, OTX1, MCM3, CDCA7L, PRMT5, TRAP1, RAD54L, TEDC2, RAD51AP1, CDK1, CHAF1A, MTBP, PLK1, CKAP2L, LBR, SPIN4, AURKB, MSX2, NCAPG2, KIFC1, RP11-545J16.1,
ULBP2, SAPCD2, MYOF, FANCI, WDHD1, LMNB2, PAQR4, TNFSF9, IFNWP19, AUNIP, MCM5, KIF22, MCM4, MASTL, TOP2A, ZWINT, TICRR, DSCC1, SPC24, CCNA2, ACER3, RAET1K, GNL3LP1, DCAF4, GART,
CDC25B, RP11-381E24.1, CKAP2, MCM6, NUSAP1, SACK1D, ANO1, TSPO, RNASEH2A, EIF6, C1orf226, LGALS9B, SIX1, CENPO, SNX5, CSNK2B, ESCO2, TLCD1, TUBG1, RDM1, CIT, RP11-125O5.2, LPCAT2, RFC2, CLIC1,
RACGAP1, P2RY2, CABLES2, MCIDAS, AC083899.3, FTSJ1, CENPM, CCNE2, TACC3, NSDHL, ADORA2B, ERFE, ATAD2, HOXD12, ARHGAP23, CLMB, MYO19, KIF24, RFWD3, MEAK7, DNAAF5, TAF4, DARS2, ASIC1, CANT1,
OSR2, BCL2L12, LRRC8E, RMI2, FKBPL, YDJC, SMC4, LBX2, GJB5, PACSIN3, POLQ, VARS1, ZIC2, IL9RP3, CDC20, CDCA7, ORC1, SAE1, ACTRT3, NCAPG, HDGF, PPT2, FANCE, GSS, TCOF1,
AXL, KAZALD1, SLCO1B1, HRCT1, TRIM25, TNFRSF10A, UBE2T, HYAL3, IFITM1, TP53, KIF2C, WDR4, TRIP13, MGME1, DHFR, UTP4, PCNA, GINS1, RFC3, HJURP, NEMP2, DNMT1, IQGAP3, SCGB3A2, LRR1,
RHNO1, AHSA1, DHRS11, CDCA8, KRT8P14, SOX7, ARMC7, MCM2, KIF23, C19orf33, C5orf34, CCNB2, PPP1CA, NLE1, EIF4A1P10, LRRC71, MRM1, KPNA2, MRGBP, CAV1, FAM86JP, IPO4, THOC3, RP11-599J14.2, CENPN,
KRT8P3, RCOR1, TIMELESS, SMARCD2, CCDC85C, RPL39L, FERMT1, CKS1B, BIRC5, CDCA5, TMEM185B, CTD-2318O12.1, DLGAP5, NT5E, MTFR2, PLK4, HMGA1, ATAD3A, GINS2, PPM1G, LGALS1, ERCC2, ALG8, CCDC51, TUBB,
FAM111B, ATF6B, TAP1, DDX27, TTLL12, ATIC, GAPDHP1, RTL10, SGO1, CCNE1, CAD, RP4-539M6.19, GEN1, DTYMK, COTL1, PA2G4, RP11-22B23.2, RFC5, ANKS6, ACSF2, PORCN, LY6K, BRCA2, TOMM40, MGAT2

Transcription factor: ZNF488 (zinc finger protein 488)
